hsa-miR-4676-3p
Homo sapiens, ENCORI (starBase), predicted sites supported by Argonaute CLIP-seq

Targets (552):
NFAT5, ALG2, KCTD20, EIF4A2, MAP4K4, MEX3B, CEP192, GNG5, MAPK1, B4GALT6, RGMB, FBXO28, TPBG, GMCL1, RAVER2, SYNM, NSD3, USP10, RPS6KA3, ZNF264, SNCA, NKTR, MRPS23, ZNF627, CDK17,
FRAT2, PREPL, TMEM168, AGO4, RBM12, CSNK1A1, SWAP70, PLA2G12A, HOXA3, RNF157, DNAJA2, SRSF3, PNN, CLIP1, CASD1, MATR3, BBS10, AP002748.5, ARL4A, NKIRAS1, DAG1, EIF2S2, TRA2B, RELN, NREP,
NCOA7, MED6, RPA2, LIN28B, TMEM184C, GFRA1, ZNF280D, CBL, PDCD6-AHRR, PRKAR2B, MTF2, GTPBP10, PHYH, ATXN7L3B, XIRP2, INO80D, RHOBTB3, IBTK, ANKRD27, SYPL2, CHMP2B, IREB2, LAPTM5, BRMS1L, TNRC6A,
NAV3, ITPR1, NAA30, CDH2, MTCL1, ZNF592, ULBP1, DCUN1D1, REPS2, INTS8, WAPL, ATXN1L, ZNF280C, HAT1, FSD1L, HERPUD1, GXYLT1, LIFR, DMTF1, LUC7L3, DR1, PROSER1, LIN7C, ST6GALNAC3, GABPA,
PER3, TES, GPR107, STC1, LAMC1, KIF20A, PDZD8, PLPP6, BTRC, FHDC1, BCLAF3, CACNA2D1, DARS1, TMED7, XRCC2, RNF145, INPP4A, ZZZ3, BICD2, SPOCK1, RIC1, COL11A1, MPP1, SAPCD2, ADORA2B,
PDIK1L, ALPK3, TYW3, TAOK1, SRP54, RAB21, PSEN1, CPEB4, NEDD4L, CHD2, HNRNPA1, SEC23A, WWP1, COPS8, MTURN, PEG3, ABI1, FNDC3A, SPTLC2, SKP1, NTN4, ST3GAL2, GLG1, YTHDC1, CNOT11,
ZBTB5, SIPA1L1, MAP1B, ARGLU1, CAMSAP2, SLC6A15, APP, TENT4B, CELF2, CCDC91, LUC7L2, SUPT6H, DOCK4, HHIP, MARS1, ERBIN, ATXN1, GMFB, RPN1, PAWR, NLGN1, HYCC1, ELOVL5, ARF4, ZNF207,
YY1AP1, EVI5, STAM2, SLC2A6, SMG1, FIGN, AP1G1, ZNF462, SOCS5, C11orf87, DYRK2, PPIP5K2, MANF, SRF, TTLL7, NFIB, AHRR, SYVN1, RAD18, REXO1, YTHDF2, PGM2L1, CREBZF, ROBO2, PPP2CA,
TRIM24, ACSL3, LNPK, SOX7, EIF5, SF3B1, RHOA, RAB10, ATOSA, DST, AFF1, ATIC, ZDHHC7, OAZ1, CIPC, MMP16, HSPG2, MYBL1, SERTAD2, MAP2K4, TANC1, AVL9, ZKSCAN1, MERTK, PTPRG,
TSPAN14, ATF6, PTPRJ, MPDZ, CD47, WDR26, TMOD2, GFPT1, EPB41L1, ANK2, VEZF1, STRIP1, PKN2, SAMD4A, ETV5, PRKX, RBMXL1, TEAD1, BBS1, ZNF516, UBE2D1, CPEB2, ARSK, ZYG11B, NPEPPS,
PHLDB2, RNF214, WSB2, ESS2, TMOD3, MOSMO, MEGF9, ZNF518A, PSMB2, R3HDM1, CPSF6, DDI2, COX15, EPHA7, SLC7A2, DDX1, LMAN1, SYNCRIP, EPS8, C3orf38, ABL2, AC244197.3, MORC3, PTAR1, RAB11A,
PRKAA2, PRP4K, CKS2, SLF2, TNRC6B, ADIPOR2, GCC2, TMEM248, ZFYVE1, WNT5A, HMBOX1, LDLRAD4, CHN1, DOCK9, COPS2, NFATC2, SYPL1, VCP, SDC2, FAM8A1, AMOTL2, MIER3, RNF111, TCEAL7, CNP,
ZFC3H1, KIAA0513, XYLT1, CALD1, AC068896.1, RB1CC1, ZNF292, TNPO1, CDK13, TBX5, LRRC58, PUM2, TMED2, PCBP2, MDM2, KMT5B, PTK2, MAP3K20, CAND1, N4BP2, ZNF451, SCD5, MSANTD4, VBP1, NOLC1,
TAF5L, TIMP2, KDM7A, TMED8, PGAM5, SPRYD7, C21orf91, MOB4, UFM1, RYBP, WASF3, AMOTL1, EEF1AKMT2, CHRM3, DHX30, CENPC, UBA6, UBE2W, MGRN1, YWHAE, CNOT6, MTDH, SDCBP, RRP15, ARIH1,
CEP43, MEIS1, SLC8A1, RAI1, UBXN4, DPYSL2, ITGA6, TENT5C, CDC27, SLC7A11, IL6ST, THBD, ZNF217, ZBTB20, ABHD17B, ADD3, SGMS2, PPP2R2A, KIF5B, DLAT, ATE1, MKLN1, SERPINB9, P2RY1, SPRY2,
ARHGEF10, SERP1, PURB, AGPS, CERS6, VAPB, HIPK2, ZCCHC4, ARL1, TAF8, ASAH1, RERE, MAPKAPK5, ANKRD46, PGK1, ADGRL4, SMAD2, SUMO3, SERBP1, IGF2BP2, ZFR, SNRK, MTUS1, RNF139, KBTBD11-OT1,
PSME4, CDKN1B, PNRC2, INHBA, SECISBP2L, BTBD1, PDXK, DPY19L1, PLEKHA1, DYRK1A, UBQLN4, PURA, EIF4EBP2, YJU2B, CCNG2, REV3L, YY1, NEIL2, RPS16, SRPK1, BMAL2, TLK1, CLOCK, SEMA6D, RLIM,
IGF1R, ATP2B1, LRP6, SLC25A37, IPO8, NDC1, SIAH2, TMCC1, ZDHHC17, MAP3K2, SLC30A1, ANKS1B, CEP95, DAAM1, PARK7, ZNF532, CCNT2, MAP1LC3B, KIF3A, SYNJ1, SETD2, KDM5B, FAM76B, RCOR1, CSRNP3,
CNOT6L, MED1, PCDHAC1, NR4A1, TMBIM6, CLDN12, TRMT11, NHLRC2, STX6, PAQR8, RAPGEF1, DUSP6, CHD7, SRSF10, MED23, TFRC, RBM47, PHF6, ACTR3B, ZNF543, ARMCX3, ANKRD17, SLC39A10, LEPROT, C5orf24,
LONRF2, SCFD1, PAFAH1B1, HAPSTR1, WDFY3, CS, MICU3, HSPB8, VEGFA, SULF1, NAA15, IRS2, CDCP1, NRP1, HP1BP3, KAT6B, STRBP, CANX, KCNC2, E2F3, RPS4Y1, MIB1, FGD4, ZNF644, FHIP2A,
GPRIN3, PRTG, ATL3, AMMECR1L, BZW1, PAQR3, FKTN, ZNF14, IRF2BPL, CTSC, SAR1A, RAD23B, BMI1, GLCCI1, SP3, TMED7-TICAM2, IDS, YTHDF3, MFN1, PRKAR1A, ZBTB38, GPR137, LPL, LIG4, BIRC5,
SIAH1, SNAI2, BMPR2, ATP5PB, NUCKS1, SOX5, LARP7, ITPRID2, CRKL, TRIM37, CEP350, EGFR, CBX5, ARPP19, SMURF1, COMMD6, NUP188, FLRT2, MTMR6, TENT2, PRRC2C, ADAM17, CRY1, KCTD8, UFL1,
RAB14, SEC63
